Organism: Saccharomyces cerevisiae S288C
Source: Alliance of Genome Resources disease annotations
Evidence codes: IEA electronic annotation

Associated genes (1):
- MSH3 (mismatch repair protein MSH3): implicated via orthology, IEA based on MSH3 (Hsa)

Disease: familial adenomatous polyposis 4
A familial adenomatous polyposis characterized by the development of multiple colonic adenomas in adulthood, often with progression to colorectal cancer and that has material basis in compound heterozygous mutation in the MSH3 gene on chromosome 5q11.
Identifier: DOID:0080412
Synonyms: FAP4; MSH3-RELATED ATTENUATED FAMILIAL ADENOMATOUS POLYPOSIS
Parent terms: is a familial adenomatous polyposis; is a autosomal recessive disease
